GO term: negative regulation of gene expression, epigenetic
Species: Mus musculus
Database: Gene Ontology annotations
Description: An epigenetic process that silences gene expression at specific genomic regions through chromatin remodeling either by modifying higher order chromatin fiber structure, nucleosomal histones, or the cytosine DNA methylation.
Identifier: GO:0045814
Synonyms: down regulation of gene expression, epigenetic; down-regulation of gene expression, epigenetic; downregulation of gene expression, epigenetic
Parent terms: is a negative regulation of gene expression; is a epigenetic regulation of gene expression
Child terms with annotated genes: heterochromatin formation (168); negative regulation of gene expression via chromosomal CpG island methylation (19)
Aspect: biological process
Evidence codes: IBA biological aspect of ancestor; IDA direct assay; IEA electronic annotation; IMP mutant phenotype; ISO sequence orthology; ISS sequence or structural similarity; TAS traceable author statement

Genes annotated directly (37):
- Hdac9 (histone deacetylase 9): involved in, IMP PMID:21708950; ISO
- Mettl4 (methyltransferase 4, N6-adenosine): involved in, IDA PMID:30982744
- Trim37 (tripartite motif-containing 37): involved in, IMP PMID:25470042; IEA; ISO
- Rif1 (replication timing regulatory factor 1): involved in, IDA PMID:24735877
- Mphosph8 (M-phase phosphoprotein 8): involved in, ISS; IEA; ISO
- Dot1l (DOT1 like histone lysine methyltransferase): involved in, IMP (has regulation target UniProtKB:P37088) PMID:16236820
- Phf19 (PHD finger protein 19): involved in, IMP PMID:23104054; IBA; IEA; ISO
- Setmar (SET domain without mariner transposase fusion): involved in, IEA
- Ppm1d (protein phosphatase 1D magnesium-dependent, delta isoform): involved in, IBA; IEA; ISO
- Suv39h1 (suppressor of variegation 3-9 1): involved in, IMP PMID:24413057; IEA
- Pphln1 (periphilin 1): involved in, IBA; ISO
- Prdm14 (PR domain containing 14): acts upstream of or within, IMP (occurs in primordial germ cell; has input Dnmt3b; has input Uhrf1) PMID:23670199
- Hdac2 (histone deacetylase 2): involved in, IDA PMID:18754010
- Ing2 (inhibitor of growth family, member 2): involved in, TAS PMID:21124965
- Tasor (transcription activation suppressor): involved in, IEA; IBA; ISO
- Bmi1 (Bmi1 proto-oncogene, polycomb ring finger): involved in, ISS; IEA
- Hdac4 (histone deacetylase 4): involved in, ISO
- Ctr9 (CTR9 homolog, Paf1/RNA polymerase II complex component): acts upstream of or within, IMP (has input Mest) PMID:24036311; IMP (has input Meg3) PMID:24036311
- Suv39h2 (suppressor of variegation 3-9 2): involved in, IMP PMID:24413057; IEA
- Mcrip1 (MAPK regulated corepressor interacting protein 1): acts upstream of or within, IMP (occurs in pulmonary alveolar epithelial cell) PMID:31240265
- Dnmt3b (DNA methyltransferase 3B): involved in, IMP PMID:18056424
- Trim27 (tripartite motif-containing 27): acts upstream of or within, ISO PMID:10976108
- Chek1 (checkpoint kinase 1): involved in, IMP PMID:18243098
- Epc1 (enhancer of polycomb homolog 1): acts upstream of or within, ISO PMID:10976108
- Phf1 (PHD finger protein 1): involved in, IBA
- Samd7 (sterile alpha motif domain containing 7): involved in, IMP PMID:28900001
- Ifi207 (interferon activated gene 207): involved in, ISO
- Crebzf (CREB/ATF bZIP transcription factor): involved in, ISS; IEA
- Mta1 (metastasis associated 1): involved in, ISS; ISO
- Lhx2 (LIM homeobox protein 2): involved in, IMP PMID:28053041
- Pcid2 (PCI domain containing 2): involved in, IMP PMID:29138493
- Setdb2 (SET domain, bifurcated 2): involved in, IEA
- Mtf2 (metal response element binding transcription factor 2): involved in, IBA
- Sirt7 (sirtuin 7): involved in, IMP PMID:31226208
- Ezh2 (enhancer of zeste 2 polycomb repressive complex 2 subunit): involved in, ISS; IEA; ISO
- Dnmt3l (DNA methyltransferase 3-like): involved in, IEA; ISO; ISS PMID:12202768
- Smyd5 (SET and MYND domain containing 5): involved in, IMP PMID:22921934; IBA

Genes annotated directly: involved in, IEA; ISO (9):
Hdac1, Hdac6, Hemk2, Macroh2a1, Macroh2a2, Sdr16c5, Sirt6, Tasor2, Tfap2c

Further genes annotated to more specific terms (158):
Arb2a, Atf7ip, Atrx, Bahd1, Bap1, Baz2a, Baz2b, Bcl6, Bend3, Brca1, Cbx1, Cbx3, Cbx5, Cbx8, Cdan1, Cdyl, Cenpv, Ctcf, Daxx, Ddx4, Dicer1, Dnmt1, Dnmt3a, Dnmt3c, Eed,
Ehmt1, Ehmt2, Ezh1, Firre, Fkbp6, G2e3, Gm52993, H1f0, H1f2, H1f9, H2ab1, H2ab2, H2ab3, H2ac10, H2ac11, H2ac12, H2ac13, H2ac15, H2ac20, H2ac21, H2ac22, H2ac23, H2ac24, H2ac25, H2ac4,
H2ac6, H2ac7, H2ac8, H2aj, H2al1a, H2al1b, H2al1j, H2al1k, H2al1o, H2al2a, H2ap, H2ax, H2az1, H2az2, Hat1, Hdac3, Hdac8, Hells, Hm629797, Hmga2, Hmgb1, Hnrnpk, Hnrnpu, Hotair, Jarid2,
Kat8, Kcnq1ot1, Kdm5a, Kmt2b, Kmt2d, Kmt5a, L3mbtl1, Lbr, Lmna, Lmnb1, Lmnb2, Lrif1, Mael, Mbd1, Mbd2, Mbd3, Mbd3l1, Mecp2, Mettl3, Mis18a, Morc1, Morc2a, Morc2b, Mov10l1, Myc,
Ncor2, Nrde2, Pcgf3, Pcgf5, Piwil1, Piwil2, Piwil4, Prmt5, Rb1, Rbm15, Rbm15b, Resf1, Rlim, Rrp8, Rsf1, Rsl1, Scmh1, Setdb1, Sin3a, Sirt1, Sirt2, Smarca1, Smarca2, Smarca4, Smarca5,
Smarcad1, Smchd1, Spen, Spin1, Spocd1, Spty2d1, Suz12, Tdrd1, Tdrd12, Tdrd3, Tdrd5, Tdrd9, Tex15, Tnp1, Tnrc18, Trim28, Trip12, Ubr2, Ubr5, Ubtf, Uhrf1, Uhrf2, Usp7, Uty, Wdhd1,
Wt1, Ythdc1, Zfp445, Zfp512, Zfp512b, Zfp57, Zfy2, Znfx1
